Organism: Sus scrofa
Source: Gene Ontology annotations
Aspect: biological process
Evidence codes: IEA electronic annotation

Genes annotated directly (1):
- DKK1 (dickkopf WNT signaling pathway inhibitor 1): involved in, IEA

Further genes annotated to more specific terms (1):
MESP1

GO term: regulation of endodermal cell fate specification
Any process that mediates the specification of a cell into an endoderm cell.
Identifier: GO:0042663
Synonyms: regulation of endoderm cell fate specification
Parent terms: is a regulation of cell fate specification; is a regulation of endodermal cell differentiation
Regulates: regulates endodermal cell fate specification
Child terms with annotated genes: negative regulation of endodermal cell fate specification (1)
